Organism: Candida dubliniensis CD36
Source: Gene Ontology annotations
Aspect: biological process
Evidence codes: IEA electronic annotation

Genes annotated directly (1):
- CD36_34770 (uncharacterized protein): acts upstream of or within, IEA

GO term: microtubule nucleation by spindle pole body
The 'de novo' formation of a microtubule, mediated by the spindle pole body.
Identifier: GO:0051417
Synonyms: microtubule nucleation by SPB; SPB-mediated microtubule nucleation; spindle pole body-mediated microtubule nucleation
Parent terms: is a microtubule nucleation by microtubule organizing center
